Organism: Aspergillus nidulans FGSC A4
Source: Gene Ontology annotations
Aspect: molecular function
Evidence codes: IBA biological aspect of ancestor; IEA electronic annotation

Genes annotated directly (1):
- ugp1: enables, IBA; IEA

GO term: UTP:glucose-1-phosphate uridylyltransferase activity
Catalysis of the reaction: alpha-D-glucose 1-phosphate + UTP = diphosphate + UDP-D-glucose.
Identifier: GO:0003983
Parent terms: is a UTP-monosaccharide-1-phosphate uridylyltransferase activity
